Organism: Homo sapiens
Source: Enrichr library Rummagene signatures
Set type: gene sets mined from supplementary tables of open-access papers
Resource: https://rummagene.com/

Labelled down (214):
CILK1, CLCF1, CXCL1, CXCL2, CXCL3, DAG1, DUSP22, EDN1, EGFR, EIF2AK3, EIF4G1, ENC1, ENTPD8, EPHA1, EPN3, ERBB3, ESRP2, F2RL1, FBP1, FMO5, FOSL2, FOXC1, FZD5, GDF15, GJB1,
GNG2, GPC1, GPR160, GPRC5A, GPRC5C, GPT, GSTA1, GSTA2, GSTA3, GSTA5, HAMP, HES6, HMGA1, HTR3A, IDE, IL15RA, IL17RE, IL1R2, IL27RA, IQGAP2, ITGA6, ITPKA, ITPRID2, JUN, KANK2,
KCNK15, KCNQ1, KIF1C, KLF4, KLF6, LAMP3, LARGE1, LGR4, LRRK1, LRRN1, LSR, LTF, LYN, MACC1, MAPK6, MERTK, MET, METRNL, MGAT5, MGLL, MICA, MICALL1, MICB, MKNK1, MLEC,
MMP14, MOCOS, MPV17L, MTR, MUC1, MYBBP1A, MYO1C, NDOR1, NEDD4, NEDD4L, NET1, NFATC1, NFE2L3, NFKB2, NGEF, NINJ1, NME1-NME2, NME2, NME2P1, NR5A2, NRG4, NUDT8, OASL, ODAM, ORAI1,
OSBPL3, OSMR, OTC, OTUD7B, OVOL1, PACS1, PBLD, PDP1, PIP5K1B, PLA2G10, PLA2G1B, PLEK2, PLEKHN1, POLD1, POLD4, POLE4, POLR2H, POU2AF1, PPARD, PPRC1, PRKCSH, PROX1, PRR15, PRSS16, PSMB10,
PTPN14, PYGL, RASEF, RASGRP3, RBPJ, REEP6, RELB, RHOD, RHOU, RIMS3, RIPK3, RNF144B, RRAD, SAMHD1, SAV1, SECTM1, SEMA4G, SERPINA3, SERPINB1, SGK1, SHANK2, SIPA1, SKA3, SLC19A1, SLC22A23,
SLC25A15, SLC25A37, SLC26A9, SLC35E1, SLC41A1, SLC9A1, SMAD1, SMAD6, SMAGP, SMARCD2, SMO, SMPDL3B, SNX33, SP100, SP110, SPATA13, SRPK1, SULT1A1, SULT1A2, SULT1A3, SULT1A4, TBC1D16, TC2N, TCEA3, TCF3,
TCIRG1, TET3, TGIF2, TJP1, TK1, TLR3, TM4SF1, TMCO4, TMEM102, TMEM97, TMPRSS2, TNFRSF10A, TNFRSF10B, TNFRSF10C, TNFRSF10D, TNNI2, TPST2, TRAF4, TRAF7, TRIM31, TRIM45, TRPM4, TSKU, TST, TTC7A,
UBA7, UBD, UBE2U, VTN, WDR77, WWC1, YAP1, YDJC, ZBTB16, ZFHX3, ZFP36L1, ZMIZ2, ZNF704, ZYX

Set: PMC6547541-13059 2019 1713 MOESM2 ESM.xlsx-Eig DN-Unnamed 28
Study: PMC6547541
